GOMF_HISTONE_ACETYLTRANSFERASE_ACTIVITY
Homo sapiens, MSigDB 2026.2.Hs, GO molecular function

histone acetyltransferase activity

Exact source: GO:0004402

Members (34):
- ATF2 (activating transcription factor 2)
- BRD1 (bromodomain containing 1)
- BRPF1 (bromodomain and PHD finger containing 1)
- BRPF3 (bromodomain and PHD finger containing 3)
- CLOCK (clock circadian regulator)
- CREBBP (CREB binding lysine acetyltransferase)
- EP300 (EP300 lysine acetyltransferase)
- GTF3C4 (general transcription factor IIIC subunit 4)
- HAT1 (histone acetyltransferase 1)
- ING3 (inhibitor of growth family member 3)
- ING4 (inhibitor of growth family member 4)
- JADE1 (jade family PHD finger 1)
- JADE2 (jade family PHD finger 2)
- KAT14 (lysine acetyltransferase 14)
- KAT2A (lysine acetyltransferase 2A)
- KAT2B (lysine acetyltransferase 2B)
- KAT5 (lysine acetyltransferase 5)
- KAT6A (lysine acetyltransferase 6A)
- KAT6B (lysine acetyltransferase 6B)
- KAT7 (lysine acetyltransferase 7)
- KAT8 (lysine acetyltransferase 8)
- MCM3AP (minichromosome maintenance complex component 3 associated protein)
- MEAF6 (MYST/Esa1 associated factor 6)
- NAA40 (N-alpha-acetyltransferase 40, NatD catalytic subunit)
- NAA50 (N-alpha-acetyltransferase 50, NatE catalytic subunit)
- NAA60 (N-alpha-acetyltransferase 60, NatF catalytic subunit)
- NCOA3 (nuclear receptor coactivator 3)
- PHF10 (PHD finger protein 10)
- TADA2A (transcriptional adaptor 2A)
- TAF1 (TATA-box binding protein associated factor 1)
- TAF10 (TATA-box binding protein associated factor 10)
- TAF1L (TATA-box binding protein associated factor 1 like)
- TAF9 (TATA-box binding protein associated factor 9)
- USP22 (ubiquitin specific peptidase 22)
